Organism: Homo sapiens
Source: Harmonizome dataset PFOCR Pathway Figure Associations 2023
Set type: pathway

Genes (23):
SMAD3, SMAD4, TWIST1, DLL4, TGFBR1, DLL3, TWIST2, JAG2, SNAI3, EGF, SMO, SNAI2, ZEB2, DLL1, KLF8, SNAI1, GLI1, SMAD2, ZEB1, AXL, CDH1, GLI2, JAG1

Set: PMC3218933__F3
Embryonic pathway signaling leads to induction of epithelial-to-mesenchymal transition (Pathway Figure Optical Character Recognition, )
Study: PMC3218933
Link: https://pfocr.wikipathways.org/figures/PMC3218933__F3.html
